# Fibroblast, Undefined, Breast Cancer

Organism: Homo sapiens
Source: CellMarker 2.0
Tissue: Undefined
Condition: Breast Cancer

Marker genes (2):
- C5AR2 (complement C5a receptor 2): reported as GPR77; experiment (PMID 29395328)
- MME (membrane metalloendopeptidase): reported as CD10; experiment (PMID 29395328)

Cell Ontology: CL:0000057
Papers: CD10(+)GPR77(+) Cancer-Associated Fibroblasts Promote Cancer Formation and Chemoresistance by Sustaining Cancer Stemness. Cell 2018 (PMID 29395328)
